ITP catabolic process
Rattus norvegicus, Gene Ontology annotations

The chemical reactions and pathways resulting in the breakdown of ITP, inosine (5'-)triphosphate.

Identifier: GO:0006193
Synonyms: ITP breakdown; ITP catabolism; ITP degradation; ITP hydrolysis
Parent terms: is a nucleoside triphosphate catabolic process; is a purine ribonucleotide catabolic process; is a purine ribonucleoside triphosphate catabolic process; is a ITP metabolic process
Aspect: biological process
Evidence codes: ISO sequence orthology

Genes annotated directly (1):
- Itpa (inosine triphosphatase): acts upstream of or within, ISO
